# small intestine adenocarcinoma

Organism: Rattus norvegicus
Source: Rat Genome Database disease ontology annotations
Evidence codes: ISO sequence orthology

A small intestine carcinoma that derives from epithelial cells of glandular origin.

Genes annotated directly (3):
- Map2k1 (mitogen activated protein kinase kinase 1): ISO PMID:19014680
- Gstm1 (glutathione S-transferase mu 1): ISO PMID:12940438
- Map2k2 (mitogen activated protein kinase kinase 2): ISO PMID:19014680

Further genes annotated to more specific terms (1):
Apc

Identifier: DOID:4906
Synonyms: small intestinal adenocarcinoma
Parent terms: is a adenocarcinoma; is a small intestine carcinoma
Child terms with annotated genes: duodenum adenocarcinoma (1)
